# open rectifier potassium channel activity

Organism: Sus scrofa
Source: Gene Ontology annotations
Aspect: molecular function
Evidence codes: IEA electronic annotation

Enables the transmembrane transfer of a potassium ion by an open rectifier voltage-gated channel. An open rectifier current-voltage relationship is one in which the direction of rectification depends on the external potassium ion concentration.

Genes annotated directly (1):
- KCNK3 (potassium two pore domain channel subfamily K member 3): enables, IEA

Identifier: GO:0005252
Parent terms: is a voltage-gated potassium channel activity
